# activation of transmembrane receptor protein tyrosine kinase activity

Organism: Homo sapiens
Source: Harmonizome dataset GO Biological Process Annotations
Set type: biological process
Association: gene-biological process associations from curated gene annotations
Measurement: association by literature curation

Any process that initiates the activity of the inactive transmembrane receptor protein tyrosine kinase activity. (Gene Ontology, GO_0007171)

Genes (11):
- PILRB (paired immunoglobin like type 2 receptor beta)
- PDGFC (platelet derived growth factor C)
- ADRB2 (adrenoceptor beta 2)
- NRG1 (neuregulin 1)
- NRG3 (neuregulin 3)
- ANGPT4 (angiopoietin 4)
- EGF (epidermal growth factor)
- PRLR (prolactin receptor)
- GREM1 (gremlin 1, DAN family BMP antagonist)
- CHRNA3 (cholinergic receptor nicotinic alpha 3 subunit)
- ANGPT1 (angiopoietin 1)

Link: http://amigo.geneontology.org/amigo/term/GO:0007171
